Organism: Homo sapiens
Source: Harmonizome dataset Pathway Commons Protein-Protein Interactions
Set type: interacting protein
Association: protein-protein associations from low-throughput or high-throughput protein-protein interaction data
Measurement: association by data aggregation

Genes (514):
ERGIC3, AP3D1, BLOC1S5, GOPC, STAMBPL1, VPS37B, FLOT1, TXLNG, SEPTIN7, PPP1CB, CAB39, SEC22B, SYNE2, RANBP1, SEPTIN9, GRIPAP1, ASPSCR1, ATP6V1A, EXOC3, USH1C, GNAI3, STOM, SEC23A, BAZ1A, ZWILCH,
PRKCD, UBC, ATG7, CACYBP, DIDO1, PPP1R9B, RAB18, GOSR2, ANXA11, CDC42BPB, RTN3, ERGIC1, PLEKHA5, STAT1, CHP1, ATP6V1C1, TRAPPC3, SNAP23, MYO1D, SEC31A, EXOC8, OSBP, VAMP8, VAPA, MAPK1,
CCND1, STX18, SPAST, SNPH, RHEB, VPS36, RIF1, RBX1, TAP2, PKP4, RAB7A, MYO1B, RAB5C, CNPY3, ELAVL1, SNX4, USP9X, XPO7, RAB13, ADAM10, PHB2, SCP2, RAB10, SNX5, VIPAS39,
RAB19, ANXA2, CNOT10, EXOC1, NUDC, EXOC6, KLC1, DYNC1I2, KIF1A, KIF4A, URGCP, LRCH4, PITPNA, BIN1, CD63, SEPTIN10, GGH, EIF2B5, MAPK7, BAZ1B, RHOA, SNX2, STARD10, GDI2, PTP4A1,
DNAJC5, STX3, ATP6V0A1, DGKK, HNF4A, RALA, ANXA5, ATP6V1E1, COPZ1, FNBP1L, RACK1, ARAP1, LMO7, EPS8L2, COPG1, IQGAP2, SPECC1L, MAPRE1, NUP50, RRAS, TAGLN2, BANF1, RAB17, ATG5, STARD5,
EXOC2, CANX, VPS4A, BET1, CTSD, GNAS, PIN1, LGMN, RAB5B, RAB33B, PLEK2, S100A11, NCSTN, GPRC5A, ATP6V1B1, TFRC, IQGAP1, STOML2, ATP6V1D, GSK3B, HOOK1, WASHC2A, PDCD6, GRB2, CDC5L,
HSPA1B, HTT, SLC25A33, ARL2, PLEKHF2, ABR, PITPNB, SNX1, TRAPPC4, KIFC1, BLOC1S6, AP2B1, CHMP1A, RAB21, HGS, ERLIN1, PPP4R3A, RABL6, PPM1A, DOCK5, GOLPH3, PLIN3, SYK, VAMP7, SPTBN1,
CDK4, ARF4, EIF2B2, TM9SF1, DNMBP, XPO4, LGR5, VAPB, COPB2, ANXA7, IQGAP3, MARK2, PRKAR2A, LAMP2, AGK, TRIM24, SCARB2, ANKRD11, MAPK3, PPP2CA, GAA, VPS4B, PTK2, AKT1S1, RAB35,
KLC2, FLNB, TMOD3, DUSP3, DCTN2, TOM1, SMC1A, SACM1L, RABL3, KLC4, PLA2G4A, ARL8A, TJP1, IPCEF1, PDCD4, DGKQ, VPS33A, WASF2, PLEC, BCAP31, CISD2, MAD2L1, CPNE1, RAP1A, DOCK6,
ILKAP, RHOT1, VAMP3, RABAC1, SGK3, SCFD2, AP2A1, BCAP29, AHNAK, SEC61B, EIF2B1, SMC3, ADRM1, NRBP1, CCDC50, CSNK2A2, CTNND1, SYNJ2BP, RAB6A, MVP, LAMTOR1, RAB1A, FRMPD3, PLEKHG3, ATP6V1C2,
GIGYF2, ACOT11, TAP1, PLS1, ARHGEF10L, ARL6IP1, STXBP3, SERPINA3, EHD1, VTI1A, VPS18, DOCK1, RABEP1, ARF1, ATP6V1G1, RAPGEF4, PLA2G4B, ATP6V1H, CDIPT, COMMD3, CDC42, SMC4, VASP, VPS29, STEAP3,
JAK1, STX8, MTOR, VPS26A, TNFAIP8, KNSTRN, CHD4, SKP1, UHRF1, DNAJC13, SMC2, GNAI2, SDF4, TRIM28, RHOT2, ATP6V0C, EXOC5, TACSTD2, GBA1, SCFD1, AP1M2, ERLIN2, DYNC1H1, VPS28, TEC,
TRRAP, CENPV, PDCD6IP, ELMO3, CHMP4B, RAB3GAP1, EXOC7, EPS8L3, NSMCE3, EIF2D, NAPG, EPS8, STX12, ANXA1, CHD3, EIF2B4, OSBPL10, MAPK14, PLBD1, EIF2B3, VTA1, CTNNB1, ZFYVE1, RIMS1, COG4,
NCAPG, RANGAP1, CASK, MAP2K3, PLEKHH1, PTPN1, COPE, ULK3, STX17, PKN2, SEPTIN2, SLC35F6, SCAMP2, BCCIP, PRKDC, MITD1, STX16, PPP1CA, CLTC, ATM, MOSPD2, CHMP5, STAMBP, SHB, STX5,
TMEM192, PRKAB1, RINT1, ANXA6, LIN7C, CALR, RPS6KA5, RSU1, TMED10, PIK3R1, RAB22A, FGD4, GLYR1, GNA11, STXBP2, VAV2, NRAS, RAB23, MYO7B, ASAH1, RRAS2, ANXA3, RAB14, VPS33B, STAM,
FTH1, DNM2, CD9, USE1, ZW10, PPP5C, ZWINT, CSNK1A1, COPB1, VPS35, SWAP70, TPX2, KIF5B, VTI1B, TBC1D4, STAG1, ANXA9, LRP10, RAC1, SNX14, KIF20B, LAMP1, SEL1L, DIAPH1, UCHL3,
TXLNA, PSEN1, RAB2A, HCFC1, SMAD2, SNX12, PRKAG1, PDS5A, MYO3B, CPNE3, MAPK8IP3, RAB11B, GBF1, XPOT, PGAM5, ATP6V1B2, RASSF7, GOSR1, RAB8A, PRAF2, MAP2K4, DYNC1LI2, CHMP2A, GNAI1, TLN1,
RAB11A, SNRNP200, CLTA, SMAD4, SLC30A9, COG3, UNC93B1, ARHGAP35, SIGMAR1, RACGAP1, CHMP3, NSF, ARL1, RAP1GDS1, USP54, MYOF, ECSIT, PPP1R7, RAN, RAB43, SSRP1, TLN2, SAR1A, TP53BP2, ATP6V0D1,
RAP2B, STAT3, ARCN1, EPB41L2, SCAMP3, CKAP5, WASL, MCM2, NIBAN2, MYH9, SNX3, RANBP17, ARHGAP8, CNN2, AP1G1, EXOC4, MAPKAPK3, ACTN4, SEPTIN14, TJP2, DST, CADPS2, SCAMP1, CHMP2B, RALB,
RAB5A, AIDA, GNB1, SNX13, RASL11A, USP8, CDK1, PDS5B, VPS51, DCTN3, VPS25, MAPK8, ACAP2, HLA-C, STX4, GOLIM4, CFL1, PHB1, PLEKHA7, KIF2A, SNF8, SEC61A1, RSF1, RMND1, EPHA2,
VAC14, EHD4, SEPTIN11, IST1, SEPTIN8, CDK5, SFT2D3, SUCLG1, PLEKHA2, ANXA4, ZFPL1, PIK3C2B, VPS16, RAB9A

Gene set: CHMP1B
charged multivesicular body protein 1B. CHMP1B belongs to the chromatin-modifying protein/charged multivesicular body protein (CHMP) family. These proteins are components of ESCRT-III (endosomal sorting complex required for transport III), a complex involved in degradation of surface receptor proteins and formation of endocytic multivesicular bodies (MVBs). Some CHMPs have both nuclear and cytoplasmic/vesicular distributions, and one such CHMP, CHMP1A (MIM 164010), is required for both MVB formation and regulation of cell cycle progression (Tsang et al., 2006 [PubMed 16730941]).[supplied by OMIM, Mar 2008] (NCBI Entrez Gene Database, 57132)
Link: http://www.ncbi.nlm.nih.gov/gene/57132
